Organism: Homo sapiens
Source: Harmonizome dataset GO Molecular Function Annotations 2025
Set type: molecular function
Association: gene-molecular function associations from curated gene annotations
Measurement: association by literature curation

Genes (19):
CHRNA10, CHRNA9, HTR1A, HTR1B, HTR1D, HTR1E, HTR1F, HTR2A, HTR2B, HTR2C, HTR3A, HTR3B, HTR3C, HTR3D, HTR3E, HTR4, HTR5A, HTR6, HTR7

Set: serotonin receptor activity
Combining with the biogenic amine serotonin and transmitting the signal across the membrane by activating an associated G-protein. Serotonin (5-hydroxytryptamine) is a neurotransmitter and hormone found in vertebrates and invertebrates. (Gene Ontology, GO_0004993)
Link: http://amigo.geneontology.org/amigo/term/GO:0099589
